# drug-induced hepatitis

Organism: Xenopus tropicalis
Source: Alliance of Genome Resources disease annotations
Evidence codes: IEA electronic annotation

Liver disease lasting six months or more, caused by an adverse drug effect. The adverse effect may result from a direct toxic effect of a drug or metabolite, or an idiosyncratic response to a drug or metabolite.

Associated genes (2):
- abcc2 (ATP binding cassette subfamily C member 2): implicated via orthology, IEA based on ABCC2 (Hsa)
- hmgcr (3-hydroxy-3-methylglutaryl-CoA reductase): implicated via orthology, IEA based on Hmgcr (Rno)

Identifier: DOID:2044
Synonyms: chronic hepatitis, drug-induced; chronic hepatitis, drug-related; Drug-Induced Hepatitides; Drug-Induced Liver Injury, Chronic
Parent terms: is a Chemical and Drug Induced Liver Injury; is a Chronic Hepatitis
